Organism: Homo sapiens
Source: UniBind robust binding sites (part 4 of 6)
Method: ChIP-seq peaks with a well-placed motif match, within 1000 bases of a transcription start site; from most of the collection's experiments

Genes with a site, most supported first, continued:
TTC39B LINC03041 LRRC19 TOPORS TZMP1 ENSG00000288684 DNAJB5 DNAJB5-DT SPAAR ENSG00000187988 ALDH1B1 LINC01506 ENSG00000289159 GDA ALDH1A1 PCSK5 TUT7 ENSG00000237747 ENSG00000290883 LOC124902204 CKS2 MIR3153 NFIL3 ZNF484 SUSD3
PTCH1 ERCC6L2-AS1 ERCC6L2 SLC35D2-HSD17B3 AL133477.3 TMOD1 FOXE1 PTCSC2 TRMO AL499604.1 NANS TGFBR1 SEC61B ALG2 ENSG00000271086 ERP44 INVS MSANTD3 PGAP4 ENSG00000270332 ENSG00000242111 CT70 C9orf152 SNX30 AMBP
TLR4 ENSG00000285082 C5 ENSG00000229115 MIR181A2HG NR6A1 GOLGA1 MVB12B TTC16 PTRH1 FPGS MIR4672 AL360268.2 LCN2 CIZ1 LRRC8A ENSG00000179082 AL391056.2 MIR6855 ENSG00000288924 FNBP1 RNU6-881P SNAPC4 AL592301.1 NOTCH1
NALT1 MIR4674 AGPAT2 ENSG00000273066 ENSG00000272679 ENSG00000288873 MAMDC4 MIR3621 RNF229 MRPL41 MT-ND3 MT-ND4 MT-TG MT-TR MT-ND4L ARSL MID1 CA5B REPS2 BCLAF3 AL807740.1 KLHL34 PDK3 ENSG00000223723 PRRG1
ENSG00000250349 TSPAN7 ENSG00000289127 ENSG00000231566 SLC9A7 ENSG00000232009 PCSK1N GRIPAP1 FOXP3 USP27X-DT USP27X CPSF1P2 GSPT2 MAGED1 FAM156A FAAH2 AMER1 MIR676 DLG3 DLG3-AS1 RNU6-1044P SLC16A2 DIAPH2 NOX1 TSC22D3
NXT2 AMMECR1 GNG5B UPF3B NKAP ENSG00000282933 AIFM1 AL139234.1 PABIR3 RTL8A ZNF449 ZNF75D ENSG00000252719 MIR505 EEDP1 EOLA2 EOLA2-DT MAMLD1 WASH6P ZFY ENSG00000268663 ENSG00000288531 AGRN CCNL2 ENSG00000286989
GNB1 MORN1 PEX10 ENSG00000238164 SMIM1 ESPN DNAJC11 RPL37P9 CAMTA1 PER3 RNU1-7P ENSG00000232912 AL357552.2 ENSG00000232208 SLC25A33 AL357140.4 AL139424.3 PGD AL354956.1 PEX14 SRM PLOD1 TNFRSF1B MIR7846 VPS13D
RNU1-1 AL137802.2 ENSG00000285853 NBPF1 AL021920.1 BX284668.6 ENSG00000290122 LINC01654 RNF186-AS1 PLA2G2A UBXN10 PLA2G2C CDA RCAN3 LIN28A AL512408.1 PIGV TENT5B ENSG00000224311 IFI6 FAM76A AL020997.5 SMPDL3B ENSG00000289291 TMEM200B
ADGRB2 MIR4254 SPOCD1 TXLNA TRIM62 COL8A2 EVA1B OSCP1 MTF1 ENSG00000238063 RNA5SP44 NT5C1A ENSG00000229213 MYCL ENSG00000228477 ZMPSTE24 ENSG00000259943 ENSG00000287743 RIMS3 AC119677.1 PTPRF DPH2 LOC107984948 DMAP1 KIF2C
PLK3 TESK2 ENSG00000288208 AKR1A1 ENSG00000281825 GPBP1L1 ORC1 PRPF38A CZIB CZIB-DT TCEANC2 TMEM59 MIR4781 MROH7 MROH7-TTC4 AL390243.1 AL445193.2 MYSM1 ENSG00000283445 AL136985.1 LINC02777 ENSG00000234204 AL162400.1 ALG6 ITGB3BP
EFCAB7 ENSG00000231622 DYNLT5 DNASE2B RPF1 ENSG00000289881 MCOLN3 SYDE2 BCL10 ENSG00000223653 SH3GLB1 LINC02801 GBP2 AL596214.1 LRRC8C ENSG00000271949 RN7SKP272 ZNF326 ENSG00000228175 ENSG00000225297 MIR760 AL049796.1 DNTTIP2 ARHGAP29 AC092802.3
AL683887.1 EXTL2 AC104506.1 AC093157.2 NTNG1 PRPF38B ENSG00000290126 STXBP3 CLCC1 ATXN7L2 ST7L CAPZA1 RNU7-70P RHOC AP4B1-AS1 BCL2L15 DCLRE1B AP4B1 SIKE1 ENSG00000233730 NGF ATP1A1-AS1 MIR942 HSD3BP2 RNVU1-31
PEX11B GNRHR2 NBPF12 RNVU1-22 AC239802.1 AC242842.1 ENSG00000284964 LINC00869 H2AC20 CA14 AC242988.1 C1orf54 RPRD2 RN7SL600P ENSG00000253047 RPS27AP6 CDC42SE1 GABPB2 RN7SL444P SNX27 RORC S100A13 SNAPIN JTB-DT RPS27
PSMD8P1 TDRD10 SHE SCAMP3 LAMTOR2 UBQLN4 RAB25 RHBG HDGF PRCC CD1D ENSG00000289484 OR10J6P DCAF8-DT PEX19 F11R USP21 AL590714.1 PPOX ENSG00000290115 NDUFS2 MIR5187 DUSP12 C1orf226 PRELID1P7
ENSG00000234142 POGK POU2F1 F5 SELL FMO6P FMO1 ENSG00000231424 PRRC2C Z97198.1 ENSG00000236535 CACYBP LOC105371622 CRYZL2P ENSG00000273062 AXDND1 TOR1AIP1 AL353708.3 ENSG00000230124 LINC01732 GLUL RNASEL NPL LAMC1 SMG7
SMG7-AS1 ENSG00000290066 RNF2 SWT1 TRMT1L ENSG00000273004 RGS2-AS1 LINC01031 CFH ENSG00000289697 CFHR1 LOC100996886 CFHR2 LOC124904478 KIF21B AL358473.1 UBE2T KDM5B ENSG00000234761 ENSG00000290909 TMEM183A ATP2B4 SNRPE SLC45A3 NUCKS1
RAB29 AC119673.1 CTSE IKBKE AC244034.2 RASSF5 DYRK3 DYRK3-AS1 ENSG00000203709 HSD11B1 SNX25P1 RPS6KC1 AC011700.1 ENSG00000236292 BPNT1 MTARC2 ENSG00000221571 ENSG00000228437 TP53BP2 ENSG00000288999 LOC101927164 CNIH4 ENSG00000286719 ENSG00000234476 AC092811.1
AL117348.1 LEFTY2 JMJD4 MRPL55 LOC101927401 ENSG00000229367 TTC13 ARV1 GNPAT FSAF1 IRF2BP2 LINC02971 RBM34 ENSG00000289114 AL359259.1 FMN2 ENSG00000253326 ENSG00000279774 AL590483.2 CATSPERE KIF26B SMYD3 AHCTF1 ZNF672 PGBD2
LARP4B-DT AL356433.1 LOC124900291 AL355303.2 FBH1 ANKRD16 RBM17 GATA3-AS1 ECHDC3 ENSG00000289920 DHTKD1 MCM10 LOC105376419 RSU1 LOC105376435 TRDMT1 ENSG00000235020 NSUN6 PRTFDC1 ENSG00000285859 MASTL YME1L1 RNU4ATAC6P AL355376.1 ENSG00000274985
LOC105376479 AL359546.1 ZEB1 ZEB1-AS1 CCDC7 ENSG00000286409 ITGB1 AL117336.1 FZD8 ZNF33A VN1R54P BMS1 ZNF239 ZNF32 FAM245B GLUD1P2 ENSG00000289299 FRMPD2 MAPK8 ARHGAP22 ENSG00000289834 ADO ACTBP14 HKDC1 TSPAN15
PRF1 LOC105378353 PSAP ECD FAM149B1 ZSWIM8 AP3M1 ZNF503-AS2 AL589863.2 AC012560.1 ZMIZ1 AL512662.2 DYDC1 BMPR1A AC067750.1 ENSG00000272734 KLLN MLDHR ACTA2 IFIT1 CEP55 TCTN3 OPALIN PGAM1 NANOGP6
ENSG00000289301 SLF2 AL138762.1 KAZALD1-DT PPRC1 NFKB2 C10orf95 C10orf95-AS1 ACTR1A ENSG00000278498 PCGF6 SH3PXD2A SORCS3 SHOC2 BBIP1 GPAM HABP2 VWA2 ENSG00000271343 TIAL1 IKZF5 ACADSB BUB3 AL160290.1 LINC02641
FAM53B ENSG00000214807 EDRF1 AL158835.2 FANK1 ENSG00000270778 PTPRE JAKMIP3 ADAM8 AL360181.1 ECHS1 AL161645.2 BET1L IFITM5 IFITM2 IFITM1 RASSF7 LMNTD2 LMNTD2-AS1 IRF7 RPLP2 RNU6-1025P FAM99A CTSD MIR483
IGF2 LOC105376520 KCNQ1OT1 PHLDA2 CARS1 AC108448.3 FAM86GP LINC02749 TRIM68 OR51S1 TPP1 AC091564.6 ZNF215 AC087280.2 EIF3F STK33 AC079296.2 IPO7 LOC124902827 SBF2 LOC124902629 ENSG00000289919 CALCB SOX6 PIK3C2A
KCNJ11 SAA2 RNA5SP333 SAA2-SAA4 MIR4694 SVIP AC006299.1 LGR4 LIN7C BDNF-AS KIF18A DNAJC24 ENSG00000254708 EHF AC087277.2 LOC100419712 EXT2 MAPK8IP1 LOC101928894 CHRM4 PTPMT1 FNBP4 MIR3161 FOLH1 CNOT12
CLP1 MED19 TMX2 TMX2-CTNND1 ENSG00000254732 OR5BA1P AP001652.1 AP002358.1 OR4D7P LINC02739 ENSG00000255139 STX3 ENSG00000256196 CPSF7 SDHAF2 ENSG00000256591 FADS1 MIR1908 POLR2G SNORD27 MACROD1 FKBP2 LOC114841035 BAD GPR137
CATSPERZ SLC22A11 PYGM TIGD3 ENSG00000289231 AP000769.6 MALAT1 AP000769.2 DRAP1 BANF1 EIF1AD B4GAT1 ACTN3 CTSF RBM4B RCE1 RPS6KB2 PPP6R3 SMIM38 AP002336.1 ARAP1 ARHGEF17 PLEKHB1 PGM2L1 AP001085.1
MIR548AL ENSG00000255136 ARRB1 SERPINH1 AP003031.1 THAP12 GVQW3 AP003119.1 TSKU-AS1 CAPN5 AAMDC LOC124902723 THRSP TUBAP2 CEP295 FAM76B ENSG00000255547 RNU6-952P BIRC3 DCUN1D5 CASP1 EXPH5 DDX10 ENSG00000224776 RDX
TEX12 ENSG00000254638 ENSG00000213234 ZBTB16 TMPRSS13 TMPRSS4 TMEM25 TTC36-AS1 RN7SL688P NLRX1 RNF26 MFRP ENSG00000289553 RPS4XP12 ZNF202 ENSG00000290080 MSANTD2 MSANTD2-AS1 CCDC15 CCDC15-DT EI24 STT3A ENSG00000149557 DDX25 ENSG00000257271
LINC02098 RNU6-874P NTM OPCML IQSEC3 ENSG00000256948 FBXL14 LINC00940 FOXM1 RHNO1 LOC124902860 AC005908.2 ENSG00000288729 ENSG00000272921 GALNT8 AC006064.1 CDCA3 USP5 C12orf57 RNU7-1 U47924.2 PTPN6 MIR200CHG C1S ENSG00000176654
SLC2A3 PZP KLRF2 TAS2R12P PRH2 MANSC1 GPR19 LOC124903100 ENSG00000290040 WBP11 C12orf60 STRAP PLEKHA5 AC010185.1 AC022509.4 TM7SF3 STK38L IPO8 AC012673.1 FLJ13224 ENSG00000256159 ETFBKMT YARS2 ABCD2 LRRK2
LINC01779 NELL2 ARID2 ENSG00000289229 SLC38A2-AS1 AC008083.3 VDR FKBP11 ARF3 ENSG00000272822 WNT1 KMT2D TROAP SPATS2 FMNL3 SMARCD1 RNU6-1273P LOC102724178 ACVR1B OR7E47P ENSG00000257989 EIF4B ENSG00000257808 ATF7 ATF7-NPFF
ENSG00000289154 MIR148B CS ENSG00000257303 HSD17B6 ARHGAP9 MARS1 DCTN2 ARHGEF25 METTL1 EEF1AKMT3 ENSG00000257921 TSFM TAFA2 RASSF3-AS1 RASSF3 AC026124.2 RPL39P28 RAP1B ENSG00000289173 RAB3IP RAB3IP-DT MYRFL PPP1R12A PPP1R12A-AS1
MIR618 AC024909.1 ENSG00000279939 ENSG00000257725 EEA1 SOCS2-AS1 USP44 PGAM1P5 LTA4H ENSG00000289949 ELK3 ENSG00000287454 CFAP54 AC007656.4 ANKS1B SCYL2 DEPDC4 WASHC3 ENSG00000283052 IGF1 C12orf42-AS1 CKAP4 LOC124900324 UNG RNU4-32P
TCHP GIT2 ENSG00000286220 ENSG00000290863 TCTN1 TMEM116 OAS3 LOC124900329 MED13L AC079384.1 FBXO21 VSIG10 SUDS3 LOC124903031 RNU4-2 RNU6-1088P KDM2B MORN3 AC084018.2 CLIP1 SBNO1 MIR8072 GTF2H3 EIF2B1 TCTN2
ENSG00000256827 RNU6-927P DHX37 AC006065.3 LINC02824 AC006065.4 ENSG00000265061 SLC15A4 ENSG00000279478 RAN AC140118.1 ENSG00000279283 AC131212.1 ZNF891 ZNF10 ENSG00000256825 ST6GALNAC4P1 EEF1AKMT1 XPO4 SAP18 LOC124900339 LINC00327 RNF6 AL138966.2 RPL21
ENSG00000234772 ENSG00000275294 RASL11A ENSG00000229609 GTF3A POMP ENSG00000289569 ENSG00000213411 ENSG00000232489 TEX26-AS2 AL139383.1 DCLK1 CCDC169 CCDC169-SOHLH2 SUPT20H ENSG00000279025 PROSER1 NHLRC3 ENSG00000215483 SLC25A15 KBTBD6 KBTBD6-DT MTRF1 NAA16 AL139801.1
RNU2-6P AL359880.1 PPP1R26P1 SETDB2 ENSG00000275559 ENSG00000176124 ENSG00000276089 RNASEH2B ENSG00000233672 INTS6-AS1 NEK5 ENSG00000285323 CKAP2 CKAP2-DT CNMD LINC00458 PCDH20 PCDH9 TBC1D4 LOC780529 AL158064.1 TGDS DNAJC3 DNAJC3-DT FARP1
DOCK9 CLYBL-AS2 AL137139.2 ARGLU1 ENSG00000272274 ABHD13 LINC00676 AL355974.1 LAMP1 C13orf46 CHAMP1 PIP4P1 RNASE6 OR4E2 PRMT5 PRMT5-DT C14orf93 SLC7A8 JPH4 DHRS2 ENSG00000270618 DHRS4L2 PSME1 IRF9 LTB4R
NFATC4 RPL23AP8 ENSG00000151327 ENSG00000258636 ENSG00000289436 FANCM ENSG00000278009 NEMF ENSG00000258537 RTRAF AL365295.1 TMEM260 AL355834.1 GPR135 RTN1 SIX1 ENSG00000234911 PLEKHG3 ZFP36L1 AL391262.1 ERH SIPA1L1-AS1 RGS6 DCAF4 ZFYVE1
AC005225.2 DNAL1 ENSG00000258769 DLST TMED10 AL691403.2 ENSG00000289340 ENSG00000119660 POMT2 AHSA1 VIPAS39 TSHR AL358292.1 GALC EFCAB11 ENSG00000259053 ENSG00000275198 CCDC88C ENSG00000279286 ITPK1 ENSG00000258595 LYSET MOAP1 ENSG00000259066 PPP4R4
SERPINA6 ENSG00000289541 SERPINA12 SERPINA4 LINC02292 RNU2-33P RPL23AP10 CYP46A1 BEGAIN HSP90AA1 TRAF3 TNFAIP2 ENSG00000289917 ZFYVE21 XRCC3 PPP1R13B PPP1R13B-DT C14orf180 AHNAK2 CRIP1 ENSG00000257341 TEDC1 ENSG00000212528 ARHGAP11B-DT ARHGAP11B
KLF13 ARHGAP11A ENSG00000262728 ARHGAP11A-SCG5 TUBAP11 GPR176 SRP14 SRP14-DT BUB1B C15orf62 ENSG00000251161 OIP5 NUSAP1 EHD4 PLA2G4E-AS1 SERF2 EIF3J EIF3J-DT SORD2P AC051619.7 SQOR ENSG00000259670 SHC4 EID1 TIPE3
AC020891.2 MYO5A ATOSA ENSG00000287500 ENSG00000287596 TCF12 ENSG00000285253 TCF12-DT POLR2M ALDH1A2 SLTM BNIP2 ENSG00000259466 GOLGA2P11 AC087612.1 LACTB HERC1 DAPK2 MTFMT CLPX AC011939.2 TIPIN C15orf61 IQCH-AS1 TLE3
THAP10 LRRC49 THSD4 MYO9A NEO1 ENSG00000275527 EDC3 COX5A ENSG00000260104 NEIL1 AC105137.2 SNX33 ENSG00000260892 CSPG4 ENSG00000291009 TMEM266 ENSG00000278991 MTHFS AC015871.7 ENSG00000288592 TMC3 RPS17 ENSG00000284803 HOMER2 RAMAC
BTBD1 MIR4515 SH3GL3 ENSG00000254779 LOC105370947 ENSG00000291159 AC087286.1 AC021739.5 AEN MESP2 MIR3174 IDH2 BLM CRTC3-AS1 PRC1-AS1 PRC1 VPS33B VPS33B-DT AC068831.6 ENSG00000284946 FAM174B AC015660.5 SPATA41 CHSY1 FAM234A
MIR5587 PIGQ NHLRC4 JMJD8 CLCN7 ZNF598 RAB26 PGP RNPS1 ATP6V0C ENSG00000259784 ENSG00000215154 LOC652276 SRRM2 SRRM2-AS1 LOC101929566 ENSG00000289222 FLYWCH1 ZNF213-AS1 ZNF213 ZNF263 CORO7-PAM16 CORO7 ENSG00000285952 ROGDI
USP7-AS1 AC027277.1 LINC01290 MIR548H2 ZC3H7A AC010654.1 ENSG00000259899 ENSG00000241932 ENSG00000262470 AC130650.1 PDXDC1 KIAA2013P1 RRN3 ENSG00000260735 BMERB1 MIR484 AC099518.6 ITPRIPL2 ENSG00000261427 ACSM2A ACSM2B ENSG00000271609 OTOA RRN3P1 CHP2
ENSG00000279756 RBBP6 LINC02195 NUPR1 LAT ENSG00000205534 PRRT2 ENSG00000280893 CDIPTOSP AC120114.2 SEZ6L2 ENSG00000279789 MAPK3 MYL11 ENSG00000280137 ZNF48 AC116348.3 ZNF688 AC002310.2 PRR14 SETD1A AC135048.3 KAT8 AC135050.5 PRSS36
KRABD5 ZNF267 LINC01566 ENSG00000260782 ENSG00000205414 CYLD-AS1 ENSG00000245694 AC106742.1 RPL31P56 ENSG00000261439 AMFR OGFOD1 NUDT21 MT1E ENSG00000205361 ENSG00000291095 MT1H NUP93 NUP93-DT DRC7 CSNK2A2 GINS3 AC009118.2 ENSG00000260186 SLC38A7
GOT2 ENSG00000245768 AC010542.2 NAE1 KCTD19 EDC4 ENSG00000263126 TANGO6 AC009137.1 HAS3 TMED6 ENSG00000259900 NFAT5 MIR1538 SMG1P7 TAT ENSG00000279591 MLKL LDHD ZFP1 ENSG00000280152 MON1B AC079414.3 DYNLRB2 ENSG00000259867
BCO1 ENSG00000279681 HSBP1 ENSG00000288849 COX4I1 EMC8 AC018695.8 AC105429.1 ZFPM1 ZC3H18 ENSG00000289151 CDT1 ENSG00000200084 DBNDD1 TRARG1 SERPINF1 SMG6 SRR SPATA22 EMC6 ALOX15 ARRB2 MINK1 C17orf107 C1QBP
SMIM48 LOC122526780 AC004706.1 MIR4520-1 MIR4520-2 ALOX12P2 RNASEK-C17orf49 BACC1 SLC16A13 SLC16A11 ENSG00000279641 KCTD11 SLC35G6 TNFSF13 AC016876.3 ENSG00000263620 ENSG00000271002 RANGRF RPL26 ENSG00000263809 ENSG00000288750 CFAP52 STX8 TMEM220-AS1 RPL23AP76
ENSG00000279567 ENSG00000237057 PIGL UBB SNHG29 ENSG00000277108 SNORD49A MPRIP AC104024.4 PLD6 NT5M RASD1 SMCR8 TOP3A MIR6778 ENSG00000273018 ULK2 AC015726.1 SPECC1P2 ENSG00000264245 ENSG00000266050 AC061975.1 SLC46A1 PIGS AC010761.5
FAM222B ABHD15 LOC124900394 EFCAB5 NSRP1 AC104984.2 hsa-mir-423 MIR423 MIR3184 AC127024.2 AC127024.3 CRLF3 TEFM RNF135 MIR193A AC003101.2 MIR365BHG COPRS UTP6 C17orf75 CDK5R1 LIG3 SLFN5 AC022916.1 ENSG00000289211
AC015911.2 ENSG00000267321 PIGW MYO19 GGNBP2 ENSG00000278638 LOC105371757 LASP1 RDM1P5 FBXL20 AC005288.1 WIPF2 LOC105371773 KRT222 ENSG00000264058 KRTAP2-3 KRT19 GAST NT5C3B KLHL11 RAB5C ENSG00000267261 CAVIN1 ENSG00000267185 VPS25
LINC00671 IFI35 PYY G6PC3 SLC25A39 AC103703.1 ENSG00000267446 ENSG00000291018 NPEPPS AC018521.2 PRR15L COPZ2 MIR152 SKAP1-AS2 HOXB9 SNF8 ENSG00000289021 IGF2BP1 B4GALNT2P1 AC002401.3 PPP1R9B LUC7L3 NME1-NME2 NME1 ENSG00000263096
AC090618.1 AC015912.1 TRIM25 AC015912.3 COIL AC015813.1 EPX TSPOAP1-AS1 ENSG00000285897 RNU1-52P RAD51C TEX14 IGBP1C AC100832.2 RNFT1 RNFT1-DT H3P42 AC005746.3 ACE STRADA DDX5 AXIN2 PRKCA RPL36AP48 AC007448.5
LOC124904047 NOL11 BPTF AMZ2 AC007780.1 ENSG00000234721 NT5C SAP30BP-AS1 UNK MIR4738 UNC13D CDK3 ENSG00000267376 UBALD2 PRCD ENSG00000267084 TNRC6C LOC100419624 SCAT1 TIMP2 ENSG00000262772 ENDOV RNF213-AS1 BAIAP2 RENO1
ENSG00000289913 TSPAN10 ANAPC11 ALYREF NPB MAFG MILIP NOTUM AC145207.7 FOXK2 RAB40B ENSG00000289945 FN3K QTGAL USP14 AP000894.4 AP005262.2 ENSG00000266397 MYOM1 MYL12A AP005329.3 ENSG00000177337 DLGAP1-AS5 TMEM200C LOC121725015
AP001021.3 NDUFV2 ENSG00000265257 ENSG00000288939 RALBP1 AFG3L2 AP005131.2 AC015878.2 MIR1-2 RPL34P32 RNU6-702P AC027449.1 ENSG00000289624 CABLES1 RIOK3 OSBPL1A B4GALT6 AC017100.1 LOC112268208 GAREM1 AC011815.2 INO80C ENSG00000267140 ENSG00000289891 TPGS2
KIAA1328 RNU6-706P PIK3C3 LINC00907 AC110014.1 SIGLEC15 ATP5F1A HAUS1 ARK2N LOXHD1 HDHD2 RPL17-C18orf32 RPL17 SNORD58B CFAP53 ENSG00000266003 AC016383.2 TCF4 NEDD4L ALPK2 GRP ZCCHC2 AC005909.1 ENSG00000279221 ENSG00000266304
ENSG00000278971 ZNF516-AS1 MBP RBFA AC090360.1 PARD6G MIER2 SHC2 ENSG00000267751 FAM174C DAZAP1 PLK5 AC027307.1 ADAT3 SCAMP4 MIR1227 ZBTB7A AC005339.1 RFX2 ENSG00000284490 AC008878.4 ZNF414 ZNF317 ZNF561 ZNF561-AS1
ZNF562 PDE4A KEAP1 CDKN2D KANK2 RAB3D TMEM205 RGL3 ZNF20 RPS6P25 SYCE2 CALR DAND5 ENSG00000267519 ENSG00000266913 AC008569.1 BRD4 LOC124904643 AKAP8L MIR1470 TPM4 HSH2D C19orf44 CALR3 RPL18A
ENSG00000279172 RPS18P13 IFI30 RAB3A AC005759.1 FKBP8 TMEM161A TSSK6 NDUFA13 ENSG00000258674 ENSG00000259242 ZNF430 ZNF724 LINC00662 LINC02987 AC011524.1 NUDT19 ENSG00000267475 AC008805.2 GPATCH1 AC008738.3 AC008738.5 WTIP FAM187B2P U2AF1L4
ENSG00000188223 PSENEN ENSG00000267120 PROSER3 SYNE4 ALKBH6 ENSG00000248101 TBCB POLR2I ENSG00000279504 CAPNS1 ZNF566 ZNF566-AS1 AC092295.1 ZNF260 ZNF420 AC010632.1 ZNF383 ZNF607 ENSG00000267552 ZNF573 ENSG00000267422 GGN SPRED3 HNRNPL
RINL ENSG00000268510 ENSG00000213926 PLEKHG2 SUPT5H AKT2 PLD3 SERTAD3 SERTAD3-AS1 NUMBL CYP2B6 DEDD2 LOC732229 ZNF112 ZNF180 MIR4531 RNU6-611P POLR1G ERCC1 VASP DMWD IRF2BP1 AC007785.1 AP2S1 CCDC9
AC008532.1 CYTH2 LOC105372430 LMTK3 AC022154.1 FGF21 RNU6-317P TULP2 GYS1 RUVBL2 COX6CP7 PRMT1 AP2A1 ENSG00000269179 VRK3 MYH14 POLD1 AC008743.1 ENSG00000269403 ENSG00000269388 LINC01530 ZNF614 PPP2R1A ZNF766 ZNF480
ZNF321P ENSG00000291131 VN1R6P ZNF331 MIR517A MIR519D ENSG00000238150 MYADM MBOAT7 AC245128.3 RDH13 SBK3 ENSG00000279794 GALP ZSCAN5A ZSCAN5A-AS1 ZNF264 ZNF547 TRAPPC2B ENSG00000268133 ZNF416 ZNF530 ZNF587B ZSCAN22 LOC105372480
ENSG00000279611 RPS5 MIR4754 ZNF584 ENSG00000232098 ZNF324 ADI1 LOC124907725 RNASEH1 RNASEH1-DT ENSG00000286905 CMPK2 ID2 CPSF3 IAH1 TAF1B LOC105373422 AC010969.1 ENSG00000289033 RNU7-176P AC099344.2 MIR4429 TRIB2 AC010745.2 RAD51AP2
VSNL1 OSR1 LOC100507562 ITSN2 ENSG00000217643 CIMIP2C SLC35F6 AC013472.2 OST4 ABHD1 TCF23 RNA5SP89 ENSG00000230118 BIRC6 ENSG00000230046 TTC27 LTBP1 NDUFAF7 CEBPZ RNU6-1116P CYP1B1 PKDCC MTA3 KCNG3 AC010883.3
PPM1B ENSG00000273106 ENSG00000285542 PSME4 SPTBN1 ENSG00000231334 ENSG00000226702 ENSG00000233723 AC009970.1 BCL11A LOC107985767 ENSG00000289855 ENSG00000289247 AC092155.1 SLC1A4 PPP3R1 PPP3R1-AS1 MXD1 PCBP1 PCYOX1 NAGK AC007881.3 ENSG00000204872 STAMBP BOLA3
BOLA3-DT WBP1 MRPL53 SEMA4F ENSG00000186854 AC022210.2 ENSG00000287628 RNF103 CD8A PLGLB1 ENSG00000233999 PLGLB2 RNU2-63P LOC105374852 LMAN2L ANKRD39 SEMA4C TSGA10 AC092168.2 RPL31 AC016738.1 CNOT11 IL1R1 LOC105373525 ENSG00000230690
RANBP2 AC068491.3 MIR4435-2HG FBLN7 RGPD8 CKAP2L ENSG00000289035 LINC02936 ACTR3 AC110769.2 ENSG00000226856 SCTR-AS1 AC068282.2 ARHGEF4 ARHGEF4-AS1 FAM168B MED15P3 SMPD4BP MZT2A RAB3GAP1 AC068492.1 SPOPL ENSG00000228043 ORC4 MBD5
LYPD6 RBM43 RPRM RPLP0P7 AC096589.1 ERMN ACVR1C RBMS1 AC011303.1 ENSG00000236107 SCN1A SCN9A PHOSPHO2 LOC124900531 TLK1 HAT1 AC010894.3 ENSG00000279884 RBM45 CHROMR PRKRA PJVK CCDC141 RNU6ATAC19P ENSG00000260742
NCKAP1 AC093639.2 ZC3H15 ITGAV TFPI WDR75 ENSG00000288866 ASNSD1 ASDURF ENSG00000286165 HECW2 PLCL1 STRADB CDK15 BMPR2 AC064836.3 CYP20A1 ENSG00000289294 ENSG00000238285 SNORD51 ENSG00000277502 snoZ196 ADAM23 FASTKD2 MDH1B
PTH2R TNS1 CATIP-AS1 ENSG00000288819 SLC11A1 BCS1L ZNF142 ABCB6 ACSL3 WDFY1 ENSG00000286239 MRPL44 ARMC9 MIR1244-1 DIS3L2 EIF4E2 TIGD1 MIR5001 UGT1A3 ENSG00000248705 AC005538.3 AC084030.1 PRLH LINC02610 AC012485.1
PER2 OR6B3 AC124861.1 GPC1 ANKMY1 DUSP28 TANAR PASK HDLBP ENSG00000289556 C20orf96 TRIB3 PSMF1 AL110114.1 RAD21L1 PDYN-AS1 GNRH2 CDC25B LINC01730 AL356414.1 LINC00654 AL118505.1 FERMT1 TMX4 ENSG00000229766
AL161938.1 AL049794.2 SNRPB2 AL034428.1 ENSG00000218902 AL049646.3 SLC24A3-AS1 ENSG00000236168 ENSG00000236542 MIR3193 CBFA2T2 ACTL10 E2F1 ZNF341 LOC124904890 AL031668.1 TP53INP2 ENSG00000279253 ROMO1 NFS1 MYL9 SAMHD1 SRC LOC100287792 CTNNBL1
SNORA71E MAFB AL035447.1 OSER1 OSER1-DT TOMM34 PI3 AL021578.1 WFDC2 UBE2C SNX21 ZNF335 ZNF334 NCOA3 AL049541.2 AL133342.1 SNAP23P1 ZFAS1 B4GALT5 SPATA2 AL133230.1 TSHZ2 ENSG00000231703 ZNF217 RBM38
AL050327.1 MIR298 NELFCD ENSG00000285091 ATP5F1E ENSG00000289837 ENSG00000228340 DIDO1 GID8 AL096828.1 ABCC13 NRIP1 AP000962.3 LINC01687 AP001442.1 LINC01697 KRTAP13-5P KRTAP15-1 SOD1 ENSG00000234509 IFNAR2 DNAJC28 GART ITSN1 CRYZL1
LINC00160 ENSG00000234703 RNU6-696P ETS2 LINC00323 AP001610.3 RIPK4 ENSG00000289513 ZBTB21 TFF2 WDR4 HSF2BP RRP1B CSTB RRP1 AATBC MTND5P1 KRTAP12-5P ENSG00000288885 ADA2 AC007666.2 MIR3198-1 TUBA8 ESS2 UFD1
CDC45 TBX1 MIR185 AC006547.2 SNORA77B CRKL TOP3B IGLV4-69 AC244250.1 ENSG00000253822 BCR BCRP8 ENSG00000234928 LOC124900476 BCRP3 ENSG00000284233 KIAA1671-AS1 MIR548J AL008638.3 CCDC117 Z93930.2 ZNRF3-AS1 LIF-AS2 SEC14L6 ENSG00000225774
GAL3ST1 MORC2-AS1 SELENOM RNF185 MIR3928 SFI1 LARGE1 Z82244.1 MYH9-DT TST AL022315.1 PDXP-DT PDXP TRIOBP MICALL1 DNAL4 APOBEC3F RPL3 POLR3H LOC105377203 CYP2D8P ENSG00000182057 LINC01315 LOC101927344 ARHGAP8
AL008718.2 SIRAL2 Z95331.1 ATXN10 LOC730668 TRCR1 BRD1 SELENOO TRABD-AS1 KLHDC7B BHLHE40-AS1 AC066585.1 SRGAP3-AS2 SRGAP3 SRGAP3-AS4 TADA3 ARPC4 JAGN1 IL17RE CRELD1 BRK1 AC022001.2 MKRN2 NR2C2 FGD5-AS1
RBSN ENSG00000289750 SATB1 RPL15 NKIRAS1 ENSG00000289130 ENSG00000223968 AZI2 ZCWPW2 ENSG00000283563 CENPPP1 AC104850.2 MYRIP RPL14 NKTR ENSG00000285539 ENSG00000227245 SACM1L ENSG00000230530 ENSG00000288703 MYL3 PTPN23 PTPN23-DT DHX30 MAP4
CAMP ENSG00000164053 AC134772.1 WDR6 KLHDC8B BSN BSN-DT ENSG00000259970 RBM5 RASSF1 RASSF1-AS1 AC096920.1 RBM15B NISCH GNL3 PBRM1 NEK4 DCP1A CCDC66 ARHGEF3 DENND6A DENND6A-DT FAM3D-AS1 ENSG00000240097 MIR548BB
ENSG00000239926 LOC105377144 UBA3 ARL6IP5 VGLL3 AC026100.1 PDLIM1P4 DCBLD2 AC091212.1 FILIP1L ENSG00000184220 DIMT1P1 PLCXD2 NEPRO-AS1 GRAMD1C ZDHHC23 AC128687.2 QTRT2 CCDC191 B4GALT4-AS1 NDUFB4 PARP9 DTX3L PDIA5 ADCY5
ENSG00000288806 ENSG00000244286 7SK ENSG00000280042 FAM86JP LINC02614 AC092903.2 ABTB1 RNU2-37P RUVBL1-AS1 ENSG00000290241 AC112484.3 ENSG00000290242 RPL32P3 CARMIL2P1 TMCC1 FAM86HP PIK3R4 ATP2C1 MRPL3 LOC105374114 AMOTL2 PCCB CEP70 FAIM
NMNAT3 PLS1 TRPC1 PLOD2 AC093001.2 TM4SF1 TM4SF1-AS1 WWTR1 WWTR1-AS1 PFN2 ENSG00000244541 CLRN1 ENSG00000239265 MBNL1 AC104472.5 LINC00886 RNA5SP146 AC092944.1 RARRES1 LOC100287290 AC080013.3 SPTSSB LINC01322 HMGN2P26 MYNN
AC026316.3 TNIK ENSG00000279673 TMEM212 RPS27AP8 AC007953.1 NDUFB5 MRPL47 ENSG00000288698 DNAJC19 SOX2-OT EIF4A2 AC112907.3 ENSG00000233565 BCL6-AS1 IL1RAP OPA1 EEF1A1P23 ENSG00000232874 HES1 ENSG00000289385 LINC02048 LSG1 XXYLT1 NCBP2
NCBP2AS2 AC128709.1 AC024560.5 PCGF3 UVSSA SLBP ENSG00000249673 ENSG00000248840 TMEM128 ENSG00000289032 MSX1 KIAA0232 FAM86KP LOC105369250 LCORL STIM2 STIM2-AS1 PCDH7 TBC1D1 TLR6 LIMCH1 TMEM33 ENSG00000249771 SLC30A9 ATP8A1
ENSG00000260519 TXK USP46 USP46-DT SNORA26 DANCR MIR4449 CHIC2 RNU6-410P EPHA5 EPHA5-AS1 SULT1B1 SULT1D1P AC009570.1 ENSG00000249970 EREG RCHY1 THAP6 CDKL2 NUP54 ENSG00000286074 SEPTIN11 AC092674.1 CXCL13 ENSG00000248128
ANXA3 HNRNPD ENSG00000272677 SEC31A MAPK10 HSD17B13 ENSG00000249262 SPP1 PKD2 HERC6 MTND1P19 SMARCAD1 SMARCAD1-DT ADH5 LOC100507053 ADH1C LINC01217 ENSG00000246560 CISD2 ENSG00000248778 MCUB PLA2G12A GAR1 GAR1-DT ENSG00000288913
ENPEP LINC02945 ZGRF1 LARP7 ENSG00000291201 USP53 ENSG00000178636 GTF2IP12 ENSG00000291203 CCNA2 ANKRD50 PGRMC2 AC093916.1 SLC7A11 RPL14P3 MGAT4D ENSG00000280262 ENSG00000249661 RNY1P14 TBC1D9 ENSG00000273472 USP38-DT SMARCA5 LINC02266 RFPL4AP4
LRBA ENSG00000251455 MIR3140 TMEM131L ENSG00000287770 TDO2 TMEM192 SCGB1D5P CBR4 ENSG00000251445 ENSG00000229204 HMGB2 ENSG00000288728 CEP44 HPGD ENSG00000251584 CLDN24 ENSG00000254233 CYP4V2 LRRC14B ENSG00000225138 MIR4456 LINC01511 ENSG00000279908 ENSG00000271119
ENSG00000291055 CMBL MARCHF6 MARCHF6-DT ENSG00000280017 ANKRD33B DNAH5 MIR4637 MYO10 SUB1 AC034232.2 ENSG00000251591 RANBP3L ENSG00000248216 EGFLAM LIFR-AS1 C7 ENSG00000286656 ENSG00000289206 ENSG00000251131 AC025171.4 CCL28 NNT ENSG00000248092 ITGA2
ITGA2-AS1 MOCS2 MOCS2-DT SNX18 ENSG00000287367 ENSG00000279883 ENSG00000264281 DEPDC1B ENSG00000287434 ERCC8 NDUFAF2 LINC02997 PIK3R1 AC093523.1 CENPH ENSG00000280187 CCDC125 ENSG00000215006 MRPS27 TMEM171 ANKRA2 UTP15 DMGDH BHMT2 CETN3
CETN3-AS1 SLF1 KIAA0825 AC025766.1 AC008840.1 ERAP1 RGMB PAM FBXL17 ENSG00000286503 ENSG00000271849 SLC25A46 TSLP ENSG00000224032 SNORA13 LOC105379130 SEMA6A-AS2 FAM170A SRFBP1 SNX2 ENSG00000248752 SPMIP10 CHSY3 LYRM7 ACSL6-AS1
SHROOM1 GDF9 UQCRQ AFF4 AFF4-DT ENSG00000280104 WSPAR SEC24A CAMLG PITX1 AC008406.3 PITX1-AS1 MACROH2A1 AC026691.1 VTRNA2-1 Vault-3 SMAD5 ENSG00000274934 ENSG00000275646 ENSG00000277524 MATR3 DNAJC18 CXXC5-AS1 AC008667.1 AC008438.2
VTRNA1-1 ENSG00000292256 PCDH1 ENSG00000285605 AC008700.1 SH3RF2 GRXCR2 PPP2R2B HMGXB3 TIGD6 AC011337.1 SPARC GALNT10 RPL21P57 THG1L ADRA1B SLU7 ENSG00000289264 MIR5003 DUSP1 RPL26L1 RPL26L1-AS1 ATP6V0E1 CPLX2 KIAA1191
HIGD2A LOC107986494 SQSTM1 ZFP62 AC008443.4 RACK1 MYLK4 TGILR AL138831.2 ENSG00000288904 PRP4K AL138831.1 AL139095.5 ENSG00000219375 TFAP2A AL357518.1 EDN1 RANBP9 AL080313.1 LOC105374943 JARID2 NHLRC1 RNF144B NRSN1 GPLD1
KIAA0319 SLC17A3 H3C1 H4C1 HFE ENSG00000217159 H2AC7 H2BC7 ENSG00000282988 H3C9P BTN2A3P LINC00240 ENSG00000290009 ZNF391 H2BC17 H2AC17 ZKSCAN4 ENSG00000204709 RPS17P1 LINC01015 OR2I1 HLA-F-AS1 ENSG00000227758 ENSG00000273340 AL645939.4
AL645939.5 ENSG00000176998 HLA-V HLA-H ENSG00000230521 TRIM26 TRIM39 HCG18 ENSG00000270604 AL662873.1 ENSG00000236603 MRPS18B PPP1R10 C6orf136 HCG20 GTF2H4 ENSG00000288473 MCCD1 DDX39B DDX39B-AS1 NFKBIL1 ATP6V1G2 ATP6V1G2-DDX39B PRRC2A ENSG00000289375
CYP21A1P CYP21A2 FKBPL PBX2 GPSM3 HLA-DQB1-AS1 PSMB9 SLC39A7 RXRB RPS10P13 PPARD CLPS LHFPL5 SRPK1 KIF6 DAAM2-AS1 NFYA LINC01276 TFEB SRF LRRC73 LOC124901321 TNFRSF21 GSTA2 RN7SK
GCM1 ELOVL5 KILH ZNF451 BAG2 ENSG00000226803 PTP4A1 PHF3 ENSG00000290002 MYO6 HTR1E RNGTT ENSG00000280277 ENSG00000289931 CASP8AP2 KLHL32 GRIK2 LIN28B-AS1 PREP ENSG00000286084 ENSG00000272476 LINC00222 SMPD2 PPIL6 SLC16A10
Z97989.1 TUBE1 FAM229B ENSG00000228624 ENSG00000285446 KPNA5 GOPC MAN1A1 AL078600.1 SERINC1 ENSG00000279114 TRDN NCOA7-AS1 HINT3 ENSG00000219302 SAMD3 TMEM200A ENSG00000290029 LINC02524 PDE7B-AS1 AL135902.2 ENSG00000237499 CCDC28A CITED2 LINC01625
LOC100129554 ENSG00000289850 ENSG00000288551 STXBP5-AS1 STXBP5 AL078581.4 KATNA1 LATS1 LOC645967 PCMT1 RAET1E ENSG00000216621 ULBP3 SYNE1-AS1 SCAF8 ARID1B EZR LINC02901 FNDC1 PACRG-AS1 RPL37AP4 ENSG00000112541 MIR3939 ENSG00000237987 DACT2
DNAAF5 PRKAR1B SNX8 EIF3B CHST12 SDK1 RBAK RBAK-RBAKDN LOC124901582 AC004160.1 LOC105375166 SOSTDC1 AC006482.1 ITGB8 TOMM7 ENSG00000286703 MALSU1 TRA2A SNX10 SKAP2 HOXA10 HOXA10-HOXA9 TAX1BP1 TAX1BP1-AS1 CREB5
ENSG00000223813 ZNRF2 GGCT ENSG00000244480 AVL9 DPY19L1 ANLN AC006960.2 CDK13 INHBA-AS1 INHBA POLD2 NUDCD3 RPL36AP27 SNHG15 ZNF713 ENSG00000249773 MRPS17 NIPSNAP2 GUSB ENSG00000289015 SBDS TYW1B NSUN5 TBL2
ELN-AS1 GTF2I RHBDD2 HSPB1 YWHAG LINC03009 CCDC146-AS1 ENSG00000226230 LOC100421387 CD36 GRM3 TMEM243 CROT TP53TG1 ENSG00000276185 LRRD1 CHCHD4P1 PEX1 RBM48 CDK6 CDK6-AS1 CASD1 SGCE RPS3AP26 TRRAP
CYP3A43 ZSCAN21 MBLAC1 AC073842.2 LAMTOR4 ENSG00000288976 STAG3 GPC2 AC092849.2 TRIP6 MIR6875 TRIM56 FIS1 SLC26A5 RINT1 EFCAB10-AS1 ENSG00000290116 DUS4L COG5 DUS4L-BCAP29 PNPLA8 SAMTOR SNORA25B TFEC TES
CAV1 ENSG00000277583 ENSG00000213050 LSM8 TSPAN12 LOC101928357 IMPDH1 RNU7-54P CALU OPN1SW CCDC136 FLNC-AS1 TNPO3 TPI1P2 ENSG00000241102 NRF1 AC078846.1 ZC3HC1 ENSG00000277269 ENSG00000286214 CHCHD3 RNU6-92P EXOC4 AKR1B10 MTPN
TBXAS1 NDUFB2 BRAF MRPS33 ENSG00000286171 AC073140.2 RNY1 ZNF786 ZNF212 TMEM176B ABCB8 ENSG00000214106 AC099552.5 DEFB1 ENSG00000253695 PINX1 NEIL2 MIR3926-1 MIR3926-2 C8orf48 ENSG00000289145 SLC7A2 PDGFRL AC027117.1 ENSG00000271654
LOC124900256 CSGALNACT1-AS1 ATP6V1B2 LZTS1 BMP1 POLR3D MIR320A TNFRSF10A TNFRSF10A-DT ENTPD4 ENSG00000253390 MIR6876 PPP2R2A CCDC25 RNU6-1276P NUGGC ELP3 RNU6-178P AC025871.3 TUBBP1 UBXN8 AF279873.3 ADGRA2 BAG4 LSM1
DDHD2 AC084024.4 PLEKHA2 ENSG00000289853 ENSG00000289603 AC103843.1 HGSNAT SNAI2 ENSG00000288761 LOC124902078 AC064807.2 MRPL15 RP1 TGS1 TMEM68 LYN RPS20 SNORD54 ENSG00000253603 BPNT2 LINC01602 TOX YTHDF3 ENSG00000270673 CYP7B1
AC104232.3 MYBL1 SULF1 ENSG00000287230 LACTB2 XKR9 ENSG00000285579 RNU6-285P STAU2 UBE2W ENSG00000258677 ENSG00000286113 GDAP1 ZC2HC1A ENSG00000286675 LINC01607 SNX16 RALYL LRRCC1 OTUD6B OTUD6B-AS1 AC016885.2 CIBAR1 CIBAR1-DT CDH17

Transcription factor: HNF4A (hepatocyte nuclear factor 4 alpha)
